Organism: Schizosaccharomyces pombe
Source: PomBase single-locus phenotype annotations

Genes whose perturbation gives this phenotype (2):
- mug105 (ubiquitin-fold modifier-specific protease): mug105-Q215A (amino_acid_mutation, Not assayed or wild type, Other) PMID:35058438; mug105-E109A (amino_acid_mutation, Not assayed or wild type, Other) PMID:35058438; mug105-D89A (amino_acid_mutation, Not assayed or wild type, Other) PMID:35058438
- mud1 (UBA domain protein Mud1): mud1-F330A (amino_acid_mutation, Not assayed or wild type, Other) PMID:16138082

Phenotype: decreased K48-linked polyubiquitin binding
A molecular function phenotype in which the binding of a protein to K48-linked polyubiquitin occurs to a lower extent than normal.
Identifier: FYPO:0008059
Synonyms: decreased K48-linked polyUb binding
Parent terms: is a decreased protein-protein interaction
